Organism: Homo sapiens
Source: Orphanet rare diseases and associated genes

Associated genes (4):
- CIITA (class II major histocompatibility complex transactivator): disease-causing germline mutation(s)
- RFXAP (regulatory factor X associated protein): disease-causing germline mutation(s)
- RFXANK (regulatory factor X associated ankyrin containing protein): disease-causing germline mutation(s)
- RFX5 (regulatory factor X5): disease-causing germline mutation(s)

Disease: Immunodeficiency by defective expression of MHC class II
A rare autosomal recessive primary immunodeficiency characterized by absence of HLA class II molecules on the surface of immune cells, leading to severely impaired cellular and humoral immune response to foreign antigens, severe CD4+ T-cell lymphopenia, and hypogammaglobulinemia. The disease clinically manifests with early onset of severe and recurrent infections mainly of the respiratory and gastrointestinal tract, protracted diarrhea with failure to thrive, and autoimmune disease, and is frequently fatal in childhood.
Identifier: ORPHA:572
Parent terms: is a Severe immune-mediated enteropathy; is a Combined immunodeficiency with low CD4 and normal CD8; is a Non-severe combined immunodeficiency
